Compounds and their targets, Probes & Drugs
Organism: Homo sapiens

PD181586: GRM5 (cellular pActivity 7.64)
PD182376: GRM5 (cellular pActivity 7.64)
PD180437: GRM5 (cellular pActivity 7.68)
PD241654: GRM5 (cellular pActivity 7.68)
PD181375: GRM5 (cellular pActivity 7.77)
PD085793: GRM5 (cellular pActivity 7.84)
PD181301: GRM5 (cellular pActivity 7.89)
PD241210: GRM5 (cellular pActivity 7.92)
PD174708: GRM5 (cellular pActivity 7.94)
mGluR5 antagonist-1: GRM5 (cellular pActivity 7.94)
PD241499: GRM5 (cellular pActivity 7.96)
PD177967: GRM5 (cellular pActivity 7.97)
PD180868: GRM5 (cellular pActivity 8.22)
PD241680: GRM5 (cellular pActivity 8.3)
PD182361: GRM5 (cellular pActivity 8.36)
PD182386: GRM5 (cellular pActivity 8.38)
PF-06422913: GRM5 (cellular pActivity 8.55)
PD181452: GRM5 (cellular pActivity 8.62)
PD180881: GRM5 (cellular pActivity 8.64)
PD182375: GRM5 (cellular pActivity 8.7)
PD181475: GRM5 (cellular pActivity 8.8)
PD181324: GRM5 (cellular pActivity 8.85)
BMS-984923: GRM5 (cellular pActivity 9.22)
Remeglurant: GRM5 (modulator)
MAVOGLURANT: GRM5 (modulator, antagonist; biochemical pActivity 7.18; cellular pActivity 8.0; drug target)
STX-107: GRM5 (negative allosteric modulator, antagonist; biochemical pActivity 7.7; drug target)
PD050960: GRM5 (neutral; biochemical pActivity 6.4)
homo-AMPA: GRM6 (agonist; biochemical pActivity 4.1; cellular pActivity 4.09)
PD046515: GRM6 (agonist; biochemical pActivity 4.7)
L-HOMOCYSTEIC ACID: GRM6 (biochemical pActivity 5.1); GRM5 (biochemical pActivity 5.2)
PD217566: GRM6 (cellular pActivity 4.15)
PD177974: GRM6 (cellular pActivity 4.89); GRM8 (cellular pActivity 4.2); GRM4 (cellular pActivity 5.08)
PPG: GRM7 (agonist)
XAP044: GRM7 (allosteric modulator; biochemical pActivity 5.55; cellular pActivity 5.38)
VU6010608: GRM7 (allosteric modulator; biochemical pActivity 6.18; cellular pActivity 6.11)
VU6012962: GRM7 (allosteric modulator; biochemical pActivity 6.46; cellular pActivity 6.46)
MMPIP: GRM7 (allosteric modulator; biochemical pActivity 6.85; cellular pActivity 7.58)
ADX71743: GRM7 (allosteric modulator; biochemical pActivity 7.2; cellular pActivity 6.18)
ML182: GRM7 (biochemical pActivity 5.54); GRM4 (biochemical pActivity 6.42; cellular pActivity 6.54); GRM5 (cellular pActivity 5.77)
PD242249: GRM7 (cellular pActivity 5.24)
